Organism: Schizosaccharomyces pombe
Source: PomBase single-locus phenotype annotations

Genes whose perturbation gives this phenotype (1):
- pmd1 (leptomycin transmembrane transporter Pmd1): pmd1delta (deletion, cell growth assay) PMID:21340088

Phenotype: sensitive to oligomycin
A phenotype observed in the vegetative growth phase of the life cycle in which cells show increased sensitivity to an oligomycin antibiotic. Cells stop growing (and may die) at a concentration of oligomycin that allows wild type cells to grow.
Identifier: FYPO:0003854
Synonyms: hypersensitive to oligomycin; sensitive to oligomycin during vegetative growth
Parent terms: is a increased sensitivity to chemical during vegetative growth
